Organism: Pseudomonas aeruginosa PAO1
Source: Gene Ontology annotations
Aspect: biological process
Evidence codes: IEA electronic annotation

Genes annotated directly (2):
- PA0666 (anhydro-N-acetylmuramic acid kinase): involved in, IEA
- PA3758 (N-acetylglucosamine-6-phosphate deacetylase): involved in, IEA

Further genes annotated to more specific terms (5):
- glmM (phosphoglucosamine mutase)
- glmS (glucosamine--fructose-6-phosphate aminotransferase)
- glmU (bifunctional glucosamine-1-phosphate acetyltransferase/N-acetylglucosamine-1-phosphate uridyltransferase)
- murA (UDP-N-acetylglucosamine 1-carboxyvinyltransferase)
- wbpM (nucleotide sugar epimerase/dehydratase WbpM)

GO term: amino sugar metabolic process
The chemical reactions and pathways involving any amino sugar, sugars containing an amino group in place of a hydroxyl group.
Identifier: GO:0006040
Synonyms: amino sugar metabolism; aminosaccharide metabolic process; aminosaccharide metabolism
Parent terms: is a carbohydrate derivative metabolic process
Child terms with annotated genes: N-acetylglucosamine metabolic process (2); UDP-N-acetylglucosamine metabolic process (3); UDP-N-acetylgalactosamine metabolic process (1); amino sugar catabolic process (1); amino sugar biosynthetic process (5)
